Numbness
Homo sapiens, Harmonizome dataset DisGeNET Gene-Phenotype Associations

Link: https://www.disgenet.org/browser/0/1/0/C0028643
Set type: phenotype
Association: gene-phenotype associations curated from genetic association studies
Measurement: genetic association by data aggregation from genome-wide association and other genetic association studies

Genes (12):
- AMH (anti-Mullerian hormone)
- AQP1 (aquaporin 1 (Colton blood group))
- BCL2 (BCL2 apoptosis regulator)
- CD6 (CD6 molecule)
- CYP19A1 (cytochrome P450 family 19 subfamily A member 1)
- HDAC6 (histone deacetylase 6)
- LSS (lanosterol synthase)
- MINDY4 (MINDY lysine 48 deubiquitinase 4)
- MPZ (myelin protein zero)
- MVD (mevalonate diphosphate decarboxylase)
- PMP22 (peripheral myelin protein 22)
- ROCK1 (Rho associated coiled-coil containing protein kinase 1)
